CLP
Homo sapiens, xCell

Signature 1 from BLUEPRINT (11):
HIVEP3 PLP2 MYL12B GPN3 VPREB1 IGLL1 TOMM20 AIMP1 PSMA6 COX6C DNTT

Signature 2 from BLUEPRINT (17):
- ADNP (activity dependent neuroprotector homeobox)
- AIMP1 (aminoacyl tRNA synthetase complex interacting multifunctional protein 1)
- C19orf53 (chromosome 19 open reading frame 53)
- COX6C (cytochrome c oxidase subunit 6C)
- DNTT (DNA nucleotidylexotransferase)
- FAM76A (family with sequence similarity 76 member A)
- GPN3 (GPN-loop GTPase 3)
- H3-3B (H3.3 histone B)
- HIVEP3 (HIVEP zinc finger 3)
- IDH3A (isocitrate dehydrogenase (NAD(+)) 3 catalytic subunit alpha)
- IGLL1 (immunoglobulin lambda like polypeptide 1)
- NKAPD1 (NKAP domain containing 1)
- OXA1L (OXA1L mitochondrial inner membrane insertase)
- PLP2 (proteolipid protein 2)
- PSMA6 (proteasome 20S subunit alpha 6)
- SNRPD1 (small nuclear ribonucleoprotein D1 polypeptide)
- VPREB1 (V-set pre-B cell surrogate light chain 1)

Signature 3 from BLUEPRINT (31):
- ADNP (activity dependent neuroprotector homeobox)
- IGLL1 (immunoglobulin lambda like polypeptide 1)
- PSMA6 (proteasome 20S subunit alpha 6)
- AIMP1 (aminoacyl tRNA synthetase complex interacting multifunctional protein 1)
- DSTN (destrin, actin depolymerizing factor)
- MYL12B (myosin light chain 12B)
- CALM1 (calmodulin 1)
- RFC4 (replication factor C subunit 4)
- PLP2 (proteolipid protein 2)
- IGBP1 (immunoglobulin binding protein 1)
- WDR33 (WD repeat domain 33)
- VPREB1 (V-set pre-B cell surrogate light chain 1)
- GAPDH (glyceraldehyde-3-phosphate dehydrogenase)
- C19orf53 (chromosome 19 open reading frame 53)
- OXA1L (OXA1L mitochondrial inner membrane insertase)
- HIVEP3 (HIVEP zinc finger 3)
- COX6C (cytochrome c oxidase subunit 6C)
- ASCC1 (activating signal cointegrator 1 complex subunit 1)
- NGLY1 (N-glycanase 1)
- FAM76A (family with sequence similarity 76 member A)
- NKAPD1 (NKAP domain containing 1)
- ATP6V1G1 (ATPase H+ transporting V1 subunit G1)
- METAP2 (methionyl aminopeptidase 2)
- PSMB3 (proteasome 20S subunit beta 3)
- TOMM20 (translocase of outer mitochondrial membrane 20)
- IDH3A (isocitrate dehydrogenase (NAD(+)) 3 catalytic subunit alpha)
- H3-3B (H3.3 histone B)
- GPN3 (GPN-loop GTPase 3)
- DNTT (DNA nucleotidylexotransferase)
- RPL8 (ribosomal protein L8)
- SNRPD1 (small nuclear ribonucleoprotein D1 polypeptide)
